# congenital disorder of glycosylation type II

Organism: Mus musculus
Source: Alliance of Genome Resources disease annotations
Evidence codes: IEA electronic annotation

A congenital disorder of glycosylation that involves malfunctioning trimming or processing of the protein-bound oligosaccharide chain.

Associated genes (4):
- Slc35c1 (solute carrier family 35, member C1): implicated via orthology, IEA based on Gfr (Dme)
- Uggt1 (UDP-glucose glycoprotein glucosyltransferase 1): implicated via orthology, IEA based on UGGT1 (Hsa)
- Tmem165 (transmembrane protein 165): implicated via orthology, IEA based on GDT1 (Sce)
- Stx5a (syntaxin 5A): implicated via orthology, IEA based on STX5 (Hsa)

Further genes annotated to more specific terms (25):
- Atp6ap1 (ATPase, H+ transporting, lysosomal accessory protein 1)
- Atp6ap2 (ATPase, H+ transporting, lysosomal accessory protein 2)
- B4galt1 (UDP-Gal:betaGlcNAc beta 1,4- galactosyltransferase, polypeptide 1)
- Caml (calcium modulating ligand)
- Cog1 (component of oligomeric golgi complex 1)
- Cog2 (component of oligomeric golgi complex 2)
- Cog3 (component of oligomeric golgi complex 3)
- Cog4 (component of oligomeric golgi complex 4)
- Cog5 (component of oligomeric golgi complex 5)
- Cog6 (component of oligomeric golgi complex 6)
- Cog7 (component of oligomeric golgi complex 7)
- Cog8 (component of oligomeric golgi complex 8)
- Ctns (cystinosis, nephropathic)
- Edem3 (ER degradation enhancer, mannosidase alpha-like 3)
- Galnt2 (polypeptide N-acetylgalactosaminyltransferase 2)
- Get4 (golgi to ER traffic protein 4)
- Gmds (GDP-mannose 4, 6-dehydratase)
- Mgat2 (mannoside acetylglucosaminyltransferase 2)
- Mogs (mannosyl-oligosaccharide glucosidase)
- Slc35a1 (solute carrier family 35 (CMP-sialic acid transporter), member 1)
- Slc35a2 (solute carrier family 35 (UDP-galactose transporter), member A2)
- Slc37a4 (solute carrier family 37 (glucose-6-phosphate transporter), member 4)
- Slc39a8 (solute carrier family 39 (metal ion transporter), member 8)
- Vma12 (vacuolar ATPase assembly factor VMA12)
- Vma22 (vacuolar ATPase assembly factor VMA22)

Identifier: DOID:0050571
Synonyms: CDG II; CDGII; congenital disorder of glycosylation type 2
Parent terms: is a congenital disorder of glycosylation
Child terms with annotated genes: congenital disorder of glycosylation type IIbb (1); congenital disorder of glycosylation type IIr (1); congenital disorder of glycosylation type IIt (1); congenital disorder of glycosylation type IIv (1); congenital disorder of glycosylation type IIw (1); congenital disorder of glycosylation type IIy (1); congenital disorder of glycosylation type IIz (1); congenital disorder of glycosylation type IIa (1); congenital disorder of glycosylation type IIb (1); congenital disorder of glycosylation type IIc (2); congenital disorder of glycosylation type IId (1); congenital disorder of glycosylation type IIe (1); congenital disorder of glycosylation type IIf (1); congenital disorder of glycosylation type IIg (1); congenital disorder of glycosylation type IIh (1); congenital disorder of glycosylation type IIi (1); congenital disorder of glycosylation type IIj (2); congenital disorder of glycosylation type IIk (1); congenital disorder of glycosylation type IIl (1); congenital disorder of glycosylation type IIm (1); congenital disorder of glycosylation type IIn (1); congenital disorder of glycosylation type IIo (1); congenital disorder of glycosylation type IIp (1); congenital disorder of glycosylation type IIq (1); immunodeficiency 47 (1)
